Relations of Homo sapiens DHX30 in curated interaction databases, through Pathway Commons

DHX30 interacts with AARS2 (BioGRID) [PMID 34079125]; ABT1 (BioGRID) [PMID 33961781]; ACAD9 (BioGRID) [PMID 32877691]; ACE2 (BioGRID) [PMID 36057605]; ACOT1 (BioGRID) [PMID 32877691]; ACOT2 (BioGRID) [PMID 32877691]; ADARB1 (BioGRID) [PMID 33961781]; AFG3L2 (BioGRID) [PMID 32877691]; AGO1 (IntAct/BioGRID) [PMID 17932509]; AGO2 (IntAct/BioGRID) [PMID 17932509]; AIFM1 (BioGRID) [PMID 34079125]; AKAP1 (BioGRID) [PMID 34079125]; ALPP (HPRD) [PMID 17000644]; AMOTL1 (HPRD) [PMID 16055720]; ANLN (BioGRID) [PMID 31586073]; APOBEC3C (BioGRID) [PMID 33961781]; APOBEC3D (BioGRID) [PMID 33961781]; ARID1A (HPRD) [PMID 16055720]; ATAD3B (IntAct) [PMID 22453275]; ATF1 (BioGRID) [PMID 35271311]; ATP5MF-PTCD1 (BioGRID) [PMID 32877691]; ATPAF1 (BioGRID) [PMID 32877691]; AUH (BioGRID) [PMID 32877691]; AURKAIP1 (IntAct/BioGRID) [PMID 29568061]; AURKB (IntAct/BioGRID) [PMID 31586073, 32707033].
DHX30 interacts with AXL (IntAct/BioGRID) [PMID 35384245]; B3GALT5 (HPRD) [PMID 17000644]; BEND3 (HPRD) [PMID 17000644]; BET1 (IntAct/BioGRID) [PMID 29568061]; BIRC3 (BioGRID) [PMID 30948266]; BRD7 (BioGRID) [PMID 30940648]; BTF3 (BioGRID) [PMID 33644029]; C1QBP (BioGRID) [PMID 32877691]; CAD (HPRD) [PMID 16055720]; CALM1 (BioGRID) [PMID 35271311]; CALM2 (BioGRID) [PMID 35271311]; CALM3 (BioGRID) [PMID 35271311]; CAND1 (IntAct/BioGRID) [PMID 21145461]; CANX (IntAct/BioGRID) [PMID 29568061]; CAPRIN1 (BioGRID) [PMID 35271311]; CAPZB (BioGRID) [PMID 35271311]; CARS2 (BioGRID) [PMID 32877691]; CBX6 (BioGRID) [PMID 33961781]; CCDC8 (BioGRID) [PMID 24711643]; CCDC90B (BioGRID) [PMID 32877691]; CCNF (BioGRID) [PMID 33729478, 36114006]; CDC42 (BioGRID) [PMID 31871319]; CDK7 (BioGRID) [PMID 36042349]; CDK9 (HPRD) [PMID 17255935]; CDKL2 (IntAct/BioGRID) [PMID 32707033].
DHX30 interacts with CDPF1 (BioGRID) [PMID 33961781]; CDX1 (IntAct/BioGRID) [PMID 28514442, 33961781]; CEP135 (IntAct) [PMID 35709258]; CEP63 (IntAct) [PMID 35709258]; CFDP1 (HPRD) [PMID 16055720]; CFTR (IntAct) [PMID 35156780, 36012204]; CHCHD1 (BioGRID) [PMID 32877691]; CHD3 (BioGRID) [PMID 28977666]; CHD4 (BioGRID) [PMID 28977666]; CHD8 (HPRD) [PMID 17000644]; CHMP4B (BioGRID) [PMID 31586073]; CHMP4C (BioGRID) [PMID 31586073]; CHTF18 (HPRD) [PMID 16055720]; CISD3 (BioGRID) [PMID 27499296]; CIT (BioGRID) [PMID 31586073]; CLPB (BioGRID) [PMID 32877691]; CLPP (BioGRID) [PMID 32628020]; CMTR1 (BioGRID) [PMID 30320910]; CNBP (IntAct/BioGRID) [PMID 28514442]; COIL (BioGRID) [PMID 34079125]; COPS5 (IntAct/BioGRID) [PMID 21145461]; COX15 (IntAct/BioGRID) [PMID 29128334]; COX8A (BioGRID) [PMID 34079125]; CPEB1 (IntAct/BioGRID) [PMID 35140242]; CPNE4 (IntAct/BioGRID) [PMID 28514442].
DHX30 interacts with CPSF1 (HPRD) [PMID 16055720]; CPSF6 (HPRD) [PMID 16055720]; CS (BioGRID) [PMID 34079125]; CTCF (BioGRID) [PMID 35271311]; CUL1 (IntAct/BioGRID) [PMID 21145461]; CUL3 (IntAct/BioGRID) [PMID 21145461, 35563538]; CUL4B (IntAct/BioGRID) [PMID 21145461]; CUL5 (IntAct/BioGRID) [PMID 21145461]; CYLD (BioGRID) [PMID 27591049, 31067453]; DAP3 (BioGRID) [PMID 32877691]; DCAF4 (BioGRID) [PMID 37689310]; DDRGK1 (BioGRID) [PMID 32807901]; DDX21 (BioGRID) [PMID 35271311]; DDX3X (HPRD) [PMID 16055720]; DGCR8 (IntAct/BioGRID) [PMID 28514442]; DHX58 (IntAct/BioGRID) [PMID 21903422]; DHX9 (BioGRID) [PMID 35271311]; DIABLO (BioGRID) [PMID 32877691]; DIAPH1 (HPRD) [PMID 16055720]; DICER1 (IntAct) [PMID 21858095]; DLST (BioGRID) [PMID 32877691]; DNAJC28 (BioGRID) [PMID 33957083]; DOT1L (BioGRID) [PMID 35850772]; DRG1 (BioGRID) [PMID 35271311]; DUSP1 (IntAct/BioGRID) [PMID 31980649].
DHX30 interacts with DUX4 (IntAct/BioGRID) [PMID 26816005]; DYRK2 (IntAct/BioGRID) [PMID 32707033]; E2F4 (BioGRID/HPRD) [PMID 17255935, 35253629]; ECT2 (BioGRID) [PMID 31586073]; EFTUD2 (BioGRID) [PMID 28515276]; EIF2AK2 (IntAct/BioGRID) [PMID 21903422, 23455922, 32707033, 32877691]; EN1 (IntAct/BioGRID) [PMID 35140242]; ENO1 (BioGRID) [PMID 22658674]; EP300 (BioGRID) [PMID 33742100]; EPHA1 (IntAct/BioGRID) [PMID 35384245]; EPRS1 (HPRD) [PMID 16055720]; ERAL1 (BioGRID) [PMID 32877691]; ESR1 (IntAct/BioGRID) [PMID 21182205, 31527615, 33731348]; ETFA (BioGRID) [PMID 32877691]; EXD2 (BioGRID) [PMID 32877691]; EZH2 (BioGRID) [PMID 24457600]; FAM120A (BioGRID) [PMID 33961781]; FAM136A (BioGRID) [PMID 27499296]; FASTKD2 (BioGRID) [PMID 32877691]; FASTKD3 (IntAct/BioGRID) [PMID 20869947, 32877691]; FASTKD5 (BioGRID) [PMID 32877691]; FBL (IntAct/BioGRID) [PMID 29568061]; FBXW7 (BioGRID) [PMID 33658012]; FGF3 (IntAct/BioGRID) [PMID 28514442]; FGF8 (IntAct/BioGRID) [PMID 28514442, 33961781].
DHX30 interacts with FGFBP1 (BioGRID) [PMID 33961781]; FHIP2B (IntAct) [PMID 34882091]; FLT1 (IntAct/BioGRID) [PMID 35384245]; FLT3 (IntAct/BioGRID) [PMID 35384245]; FLT4 (IntAct/BioGRID) [PMID 35384245]; FN1 (IntAct/BioGRID) [PMID 19738201]; FRK (IntAct/BioGRID) [PMID 32707033]; FUS (IntAct/BioGRID) [PMID 27460707, 35271311]; FZR1 (BioGRID) [PMID 33306668]; G3BP1 (IntAct/BioGRID) [PMID 26777405, 34901782]; G3BP2 (IntAct/BioGRID) [PMID 34901782, 35271311]; GABARAP (IntAct) [PMID 20562859]; GABARAPL1 (IntAct) [PMID 20562859]; GABARAPL2 (IntAct) [PMID 20562859]; GATD3 (BioGRID) [PMID 32877691]; GFM1 (BioGRID) [PMID 32877691]; GFM2 (BioGRID) [PMID 32877691]; GLDC (BioGRID) [PMID 34244482]; GLI4 (BioGRID) [PMID 33961781]; GLS (BioGRID) [PMID 32877691]; GNAI2 (BioGRID) [PMID 22939629]; GNB2 (BioGRID) [PMID 37689310]; GPATCH4 (IntAct/BioGRID) [PMID 28514442]; GRB10 (IntAct/BioGRID) [PMID 31980649]; GRK5 (BioGRID) [PMID 22952844].
DHX30 interacts with GRSF1 (BioGRID) [PMID 23473034, 29395067, 32877691]; GRWD1 (BioGRID) [PMID 29991511]; GSPT1 (BioGRID) [PMID 35271311]; GSPT2 (IntAct/BioGRID) [PMID 28514442, 33961781]; GUF1 (BioGRID) [PMID 32877691]; H1-1 (IntAct/BioGRID) [PMID 26186194, 28514442, 33961781]; H1-4 (IntAct/BioGRID) [PMID 28514442, 33961781]; H1-5 (IntAct/BioGRID) [PMID 30021884, 33961781]; H2AC11 (BioGRID) [PMID 33961781]; H2AC13 (BioGRID) [PMID 33961781]; H2AC15 (BioGRID) [PMID 33961781]; H2AC16 (BioGRID) [PMID 33961781]; H2AC17 (BioGRID) [PMID 33961781]; H2AX (BioGRID) [PMID 16522924]; H2BC21 (HPRD) [PMID 17000644]; HARS2 (BioGRID) [PMID 32877691]; HBP1 (BioGRID) [PMID 29911972]; HDAC1 (HPRD) [PMID 17255935]; HDAC3 (HPRD) [PMID 17255935]; HDAC6 (BioGRID) [PMID 35676659]; HDGF (IntAct/BioGRID) [PMID 21907836]; HEXIM1 (BioGRID) [PMID 29845934]; HINT2 (BioGRID) [PMID 32877691]; HMGB2 (BioGRID) [PMID 35271311]; HMGN4 (BioGRID) [PMID 33961781].
DHX30 interacts with HNRNPA1 (IntAct/BioGRID) [PMID 22446626, 25324306, 28514442]; HNRNPAB (BioGRID) [PMID 32877691]; HNRNPC (BioGRID) [PMID 33961781]; HNRNPD (IntAct/BioGRID) [PMID 15231747, 26496610]; HNRNPDL (BioGRID) [PMID 32877691]; HNRNPH1 (BioGRID) [PMID 35271311]; HNRNPK (HPRD) [PMID 16055720]; HNRNPL (BioGRID/HPRD) [PMID 16055720, 32877691]; HNRNPU (IntAct/BioGRID/HPRD) [PMID 16055720, 26496610]; HNRNPUL2 (BioGRID) [PMID 33961781]; HSCB (BioGRID) [PMID 33957083]; HSF1 (BioGRID) [PMID 36339263]; HSPA13 (IntAct) [PMID 35914814]; HTT (IntAct/BioGRID) [PMID 25959826]; IARS2 (BioGRID) [PMID 32877691]; IBTK (IntAct/BioGRID) [PMID 26496610]; IFI16 (BioGRID) [PMID 25693804, 31665637]; IGF2BP1 (BioGRID) [PMID 32877691]; IL17B (BioGRID) [PMID 33961781]; ILF2 (IntAct/BioGRID) [PMID 26186194, 28514442, 33961781]; ILF3 (BioGRID) [PMID 22939629, 33961781, 35271311]; IMMT (BioGRID) [PMID 32877691]; INO80B (BioGRID) [PMID 28561026]; INS (BioGRID) [PMID 32457219]; ISG15 (BioGRID) [PMID 33024031].
DHX30 interacts with ITFG1 (BioGRID) [PMID 25437307]; IVNS1ABP (BioGRID) [PMID 23825951]; JUN (IntAct) [PMID 25609649]; KDF1 (BioGRID) [PMID 32239614]; KGD4 (BioGRID) [PMID 32877691]; KIF14 (BioGRID) [PMID 31586073]; KIF20A (BioGRID) [PMID 31586073]; KIF23 (BioGRID) [PMID 31586073]; KLF12 (IntAct/BioGRID) [PMID 35140242]; KLF15 (IntAct/BioGRID) [PMID 35140242]; KLF16 (IntAct/BioGRID) [PMID 35140242]; KLF4 (IntAct/BioGRID) [PMID 35140242]; KMT2E (BioGRID) [PMID 26678539]; KRR1 (BioGRID) [PMID 33961781]; LAMP3 (BioGRID) [PMID 34079125]; LARP7 (BioGRID) [PMID 26725010, 29845934]; LDHD (IntAct/BioGRID) [PMID 26496610]; LHX1 (IntAct/BioGRID) [PMID 35140242]; LHX2 (IntAct/BioGRID) [PMID 35140242]; LIN28A (IntAct/BioGRID) [PMID 33961781, 34816099]; LMNA (IntAct/BioGRID) [PMID 29568061]; LMNB1 (BioGRID) [PMID 34079125]; LRPPRC (BioGRID) [PMID 32877691]; LRRC31 (BioGRID) [PMID 33005030]; LRRC59 (BioGRID) [PMID 32788342].
DHX30 interacts with LRRK2 (IntAct/BioGRID) [PMID 31046837]; LTF (IntAct/BioGRID) [PMID 28514442]; LYAR (BioGRID) [PMID 33961781]; MAFB (BioGRID) [PMID 31822558]; MAGEB2 (BioGRID) [PMID 33961781]; MAP3K14 (IntAct/BioGRID) [PMID 31980649, 32707033]; MAP7 (BioGRID) [PMID 33961781]; MAST1 (IntAct/BioGRID) [PMID 32707033]; MATR3 (BioGRID) [PMID 29511296]; MCMBP (IntAct/BioGRID) [PMID 28514442, 33961781]; MCUR1 (BioGRID) [PMID 32877691]; MDH2 (BioGRID) [PMID 32877691]; MEN1 (BioGRID) [PMID 35850772]; MEPCE (BioGRID) [PMID 29845934]; METAP2 (BioGRID) [PMID 35271311]; METTL15 (BioGRID) [PMID 32877691]; METTL17 (BioGRID) [PMID 32877691]; MEX3B (BioGRID) [PMID 29395067]; MEX3C (IntAct) [PMID 22863774]; MGME1 (BioGRID) [PMID 32877691]; MGST3 (IntAct) [PMID 29568061]; MKRN1 (BioGRID) [PMID 32460013]; MMAB (BioGRID) [PMID 32877691]; MNDA (IntAct/BioGRID) [PMID 25665578]; MOV10 (BioGRID) [PMID 22658674].
DHX30 interacts with MRM1 (BioGRID) [PMID 29568061]; MRM3 (BioGRID) [PMID 32877691]; MRPL11 (BioGRID) [PMID 32877691]; MRPL12 (BioGRID) [PMID 32877691]; MRPL20 (BioGRID) [PMID 32877691]; MRPL21 (BioGRID) [PMID 32877691]; MRPL28 (BioGRID) [PMID 32877691]; MRPL37 (BioGRID) [PMID 32877691]; MRPL4 (BioGRID) [PMID 32877691]; MRPL43 (BioGRID) [PMID 32877691]; MRPL44 (BioGRID) [PMID 32877691]; MRPL45 (BioGRID) [PMID 32877691]; MRPL46 (BioGRID) [PMID 32877691]; MRPL50 (BioGRID) [PMID 32877691]; MRPL58 (IntAct/BioGRID) [PMID 20186120, 32877691]; MRPS10 (BioGRID) [PMID 32877691]; MRPS12 (BioGRID) [PMID 32877691]; MRPS14 (BioGRID) [PMID 32877691]; MRPS16 (BioGRID) [PMID 32877691]; MRPS17 (BioGRID) [PMID 32877691, 33961781]; MRPS18B (BioGRID) [PMID 32877691]; MRPS18C (BioGRID) [PMID 32877691]; MRPS2 (BioGRID) [PMID 32877691]; MRPS22 (BioGRID) [PMID 32877691]; MRPS23 (BioGRID) [PMID 32877691, 33961781].
DHX30 interacts with MRPS24 (BioGRID) [PMID 32877691]; MRPS25 (BioGRID) [PMID 32877691, 33961781]; MRPS26 (BioGRID) [PMID 32877691]; MRPS27 (BioGRID) [PMID 32877691]; MRPS28 (BioGRID) [PMID 32877691]; MRPS31 (BioGRID) [PMID 32877691]; MRPS33 (BioGRID) [PMID 32877691]; MRPS34 (BioGRID) [PMID 32877691]; MRPS35 (BioGRID) [PMID 32877691]; MRPS5 (BioGRID) [PMID 32877691]; MRPS6 (BioGRID) [PMID 32877691]; MRPS7 (BioGRID) [PMID 32877691]; MRPS9 (BioGRID) [PMID 32877691]; MRRF (BioGRID) [PMID 32877691]; MTA2 (IntAct/BioGRID) [PMID 31980649]; MTDH (IntAct/BioGRID) [PMID 34591612]; MTERF3 (BioGRID) [PMID 32877691]; MTF1 (BioGRID) [PMID 28416769]; MTG2 (BioGRID) [PMID 32877691]; MTIF2 (BioGRID) [PMID 32877691]; MTIF3 (BioGRID) [PMID 32877691]; MTPAP (BioGRID) [PMID 32877691]; MTRES1 (BioGRID) [PMID 32877691]; MTRF1 (BioGRID) [PMID 32877691]; MTRF1L (BioGRID) [PMID 32877691].
DHX30 interacts with MTRFR (BioGRID) [PMID 32877691]; MYBBP1A (BioGRID/HPRD) [PMID 17255935, 33961781]; MYC (BioGRID) [PMID 29467282, 35013218, 36424410]; MYCN (BioGRID) [PMID 35013218]; MYO3B (IntAct/BioGRID) [PMID 32707033]; MYZAP (HPRD) [PMID 16055720]; NAA40 (BioGRID) [PMID 33916271]; NBR1 (BioGRID) [PMID 33545068]; NCBP2 (IntAct) [PMID 32960270]; NCBP3 (IntAct) [PMID 32960270]; NCL (BioGRID) [PMID 27049334]; NCOR1 (HPRD) [PMID 17255935]; NDUFA12 (BioGRID) [PMID 32877691]; NDUFA2 (BioGRID) [PMID 22939629]; NDUFA5 (BioGRID) [PMID 32877691]; NDUFA6 (BioGRID) [PMID 32877691]; NDUFS1 (BioGRID) [PMID 32877691]; NDUFS2 (BioGRID) [PMID 32877691]; NDUFS3 (BioGRID) [PMID 32877691]; NDUFS4 (BioGRID) [PMID 32877691]; NDUFS6 (BioGRID) [PMID 32877691]; NDUFS8 (BioGRID) [PMID 32877691]; NDUFV1 (BioGRID) [PMID 32877691]; NDUFV2 (BioGRID) [PMID 32877691]; NDUFV3 (BioGRID) [PMID 32877691].
DHX30 interacts with NEDD4 (BioGRID/HPRD) [PMID 16055720]; NEIL1 (BioGRID) [PMID 33961781]; NEIL3 (BioGRID) [PMID 35031058]; NF2 (BioGRID) [PMID 26549023]; NFX1 (BioGRID) [PMID 31059266]; NGRN (BioGRID) [PMID 32877691]; NKRF (IntAct/BioGRID) [PMID 27173435]; NLRP7 (BioGRID) [PMID 33838681]; NME4 (BioGRID) [PMID 32877691]; NOP53 (IntAct/BioGRID) [PMID 28514442, 32877691, 33961781]; NOP56 (IntAct/BioGRID) [PMID 26496610]; NPM1 (BioGRID) [PMID 35271311]; NR2C2 (BioGRID) [PMID 30463901]; NR2E3 (HPRD) [PMID 17255935]; NTRK1 (BioGRID) [PMID 25921289]; NUDCD2 (BioGRID) [PMID 32665550]; NUDT21 (HPRD) [PMID 16055720]; NUPR1 (BioGRID) [PMID 32780723]; NXF1 (BioGRID) [PMID 22658674]; OAS3 (IntAct/BioGRID) [PMID 21903422]; OASL (BioGRID) [PMID 33961781]; OBSL1 (BioGRID) [PMID 24711643]; ODF2 (IntAct) [PMID 35709258]; OGDH (BioGRID) [PMID 32877691]; OGT (BioGRID) [PMID 32994395].
DHX30 interacts with PABPC5 (BioGRID) [PMID 33961781]; PDGFB (IntAct/BioGRID) [PMID 28514442]; PDHA1 (IntAct/BioGRID) [PMID 29128334, 34079125]; PDK1 (BioGRID) [PMID 32877691]; PDK3 (BioGRID) [PMID 32877691]; PEX3 (BioGRID) [PMID 34079125]; PHB1 (BioGRID) [PMID 27025967]; PIH1D1 (BioGRID) [PMID 28515276]; PLEKHA4 (BioGRID) [PMID 31091453]; PMPCA (BioGRID) [PMID 32877691]; PMPCB (BioGRID) [PMID 32877691]; PNMA8A (BioGRID) [PMID 33961781]; POLR2A (HPRD) [PMID 16055720]; POLR2B (HPRD) [PMID 16055720]; POLR2C (HPRD) [PMID 16055720]; POLR2E (HPRD) [PMID 16055720]; POLR2M (HPRD) [PMID 16055720]; POLR3A (HPRD) [PMID 16055720]; POLRMT (BioGRID) [PMID 32877691]; PPAN (IntAct/BioGRID) [PMID 28514442]; PPP1CC (BioGRID) [PMID 30344098]; PRC1 (BioGRID) [PMID 31586073]; PRKD1 (IntAct/BioGRID) [PMID 31980649]; PRKN (BioGRID) [PMID 35256949, 35509820]; PRKRA (BioGRID) [PMID 33961781].
DHX30 interacts with PRMT1 (BioGRID) [PMID 34728620]; PRPF39 (BioGRID) [PMID 34133714]; PRPF8 (BioGRID/HPRD) [PMID 16055720, 28515276]; PRR11 (IntAct/BioGRID) [PMID 26186194, 28514442]; PRR3 (BioGRID) [PMID 33961781]; PSKH1 (IntAct/BioGRID) [PMID 32707033]; PSPC1 (BioGRID) [PMID 35271311]; PTCD3 (BioGRID) [PMID 32877691]; PTK2 (IntAct/BioGRID) [PMID 32707033]; PURG (BioGRID) [PMID 33961781]; PYCR1 (BioGRID) [PMID 32877691]; PYCR2 (BioGRID) [PMID 32877691]; RAB11A (IntAct/BioGRID) [PMID 29568061]; RAB31 (BioGRID) [PMID 22939629]; RAB9A (IntAct/BioGRID) [PMID 29568061]; RACK1 (BioGRID) [PMID 35271311]; RAD18 (BioGRID) [PMID 31076518]; RANGAP1 (HPRD) [PMID 17000644]; RAPGEF2 (HPRD) [PMID 16055720]; RARA (BioGRID) [PMID 35271311]; RBBP4 (HPRD) [PMID 17255935]; RBBP7 (HPRD) [PMID 17255935]; RBL1 (HPRD) [PMID 17255935]; RBM14 (BioGRID) [PMID 35271311]; RBM34 (IntAct/BioGRID) [PMID 28514442, 33961781].
DHX30 interacts with RBM39 (BioGRID) [PMID 28302793, 35271311]; RBM42 (BioGRID) [PMID 35271311]; RBM45 (IntAct/BioGRID) [PMID 26979993]; RBM47 (BioGRID) [PMID 33961781]; RBM4B (BioGRID) [PMID 33961781]; RBM8A (BioGRID) [PMID 35271311]; RBMS2 (BioGRID) [PMID 33961781]; RBMX (BioGRID) [PMID 32877691]; RC3H1 (BioGRID) [PMID 23663784, 30209976]; RC3H2 (BioGRID) [PMID 23663784, 30209976]; RCHY1 (BioGRID) [PMID 34091597]; RECQL4 (BioGRID) [PMID 29229926]; REXO4 (BioGRID) [PMID 33961781]; RHOA (BioGRID) [PMID 31871319]; RHOB (BioGRID) [PMID 34079125]; RHOF (BioGRID) [PMID 31871319]; RHOH (BioGRID) [PMID 31871319]; RHOJ (BioGRID) [PMID 31871319]; RIOK1 (BioGRID) [PMID 21081503]; RMND1 (BioGRID) [PMID 32877691]; RNF113A (BioGRID) [PMID 35819319]; RNF151 (BioGRID) [PMID 33961781]; RNF2 (BioGRID) [PMID 24457600]; RPAP2 (HPRD) [PMID 16055720]; RPAP3 (HPRD) [PMID 16055720].
DHX30 interacts with RPL10 (IntAct/BioGRID) [PMID 26496610]; RPL11 (BioGRID) [PMID 33961781, 35271311]; RPL13 (BioGRID) [PMID 33961781]; RPL13A (BioGRID) [PMID 33961781]; RPL14 (BioGRID) [PMID 33961781]; RPL17 (BioGRID) [PMID 33961781]; RPL18 (IntAct/BioGRID) [PMID 28514442]; RPL18A (IntAct/BioGRID) [PMID 28514442, 33961781]; RPL19 (BioGRID) [PMID 35271311]; RPL22 (BioGRID) [PMID 33961781]; RPL23A (BioGRID) [PMID 33961781]; RPL3 (BioGRID) [PMID 33961781]; RPL30 (IntAct/BioGRID) [PMID 28514442]; RPL35 (BioGRID) [PMID 33961781]; RPL36 (BioGRID) [PMID 33961781]; RPL37A (IntAct/BioGRID) [PMID 28514442]; RPL4 (BioGRID) [PMID 33961781, 35271311]; RPL5 (BioGRID) [PMID 35271311]; RPL7A (BioGRID) [PMID 33961781]; RPL8 (BioGRID) [PMID 33961781]; RPLP0 (BioGRID) [PMID 33961781]; RPN2 (BioGRID) [PMID 36168628]; RPS10 (BioGRID) [PMID 33961781]; RPS14 (IntAct/BioGRID) [PMID 28514442]; RPS16 (BioGRID) [PMID 35271311].
DHX30 interacts with RPS19 (BioGRID) [PMID 33961781]; RPS2 (BioGRID) [PMID 33961781]; RPS3A (HPRD) [PMID 16055720]; RPS6 (IntAct/BioGRID) [PMID 29568061, 33961781]; RPSA (BioGRID) [PMID 33961781]; RPUSD3 (BioGRID) [PMID 32877691]; RPUSD4 (BioGRID) [PMID 32877691]; RRP1B (IntAct) [PMID 20926688]; RRP8 (IntAct/BioGRID) [PMID 28514442, 33961781]; RRP9 (BioGRID) [PMID 33961781]; RRS1 (IntAct/BioGRID) [PMID 28514442, 33961781]; S100A9 (IntAct) [PMID 28152021]; SART3 (IntAct/BioGRID) [PMID 28514442]; SCGB2A1 (BioGRID) [PMID 33961781]; SFXN1 (BioGRID) [PMID 34079125]; SHMT2 (BioGRID) [PMID 32877691]; SIN3A (HPRD) [PMID 17255935]; SIRT4 (IntAct) [PMID 25525879]; SIRT6 (BioGRID) [PMID 34244565]; SIRT7 (BioGRID) [PMID 22586326]; SKIL (BIND/IntAct/BioGRID/HPRD) [PMID 15231748]; SLC25A12 (BioGRID) [PMID 32877691]; SLIRP (BioGRID) [PMID 32877691]; SLX4 (BioGRID) [PMID 37071664]; SMARCC1 (HPRD) [PMID 16055720].
DHX30 interacts with SMU1 (BioGRID) [PMID 37689310]; SNAI1 (BioGRID) [PMID 29331416]; SNRNP70 (BioGRID) [PMID 29802200]; SNRPA (BioGRID) [PMID 35271311]; SOX15 (IntAct/BioGRID) [PMID 35140242]; SOX2 (IntAct/BioGRID) [PMID 21280222, 35140242]; SOX6 (IntAct/BioGRID) [PMID 35140242]; SP7 (IntAct/BioGRID) [PMID 35140242]; SRP19 (BioGRID) [PMID 35271311]; SRP68 (BioGRID) [PMID 35271311]; SRP72 (BioGRID) [PMID 35271311]; SRP9 (BioGRID) [PMID 35271311]; SRPK1 (IntAct/BioGRID) [PMID 32707033]; SRPK2 (IntAct/BioGRID) [PMID 32707033]; SRPK3 (IntAct/BioGRID) [PMID 32707033]; SRSF1 (BioGRID) [PMID 33961781]; SRSF3 (BioGRID) [PMID 33961781]; SRSF5 (BioGRID) [PMID 33961781]; SRSF6 (BioGRID) [PMID 33961781]; SRSF7 (BioGRID/HPRD) [PMID 16055720, 33961781]; SSB (BioGRID) [PMID 35271311]; SSBP1 (IntAct/BioGRID) [PMID 22453275, 32877691]; STAU1 (BioGRID) [PMID 23125841, 30948266]; STIP1 (BioGRID) [PMID 33239621]; STOM (HPRD) [PMID 17000644].
DHX30 interacts with STUB1 (IntAct/BioGRID) [PMID 28514442]; SUMO1 (IntAct/HPRD) [PMID 17000644]; SUMO2 (HPRD) [PMID 17000644]; SUMO3 (IntAct) [PMID 17000644]; SUPV3L1 (BioGRID) [PMID 32877691]; SURF6 (BioGRID) [PMID 33961781]; SUZ12 (BioGRID) [PMID 24457600]; TACO1 (BioGRID) [PMID 32877691]; TAGLN (IntAct) [PMID 32774160]; TARDBP (BioGRID) [PMID 20020773]; TBL3 (HPRD) [PMID 17255935]; TBRG4 (BioGRID) [PMID 32877691]; TCTN2 (IntAct/BioGRID) [PMID 26638075]; TDRD3 (BioGRID) [PMID 32877691]; TEFM (IntAct/BioGRID) [PMID 21278163, 32877691]; TFAM (IntAct/BioGRID) [PMID 22453275, 32877691]; TGOLN2 (IntAct/BioGRID) [PMID 29568061]; THRAP3 (HPRD) [PMID 16055720]; TIMM17A (HPRD) [PMID 17000644]; TIMM44 (BioGRID) [PMID 32877691]; TIPARP (BioGRID) [PMID 35439318]; TLX1 (IntAct/BioGRID) [PMID 35140242]; TLX2 (IntAct/BioGRID) [PMID 35140242]; TLX3 (IntAct/BioGRID) [PMID 35140242]; TNIP2 (BioGRID) [PMID 27609421].
DHX30 interacts with TOP2A (BioGRID) [PMID 35271311]; TOP3B (BioGRID) [PMID 32877691, 35748872]; TP53 (BioGRID) [PMID 32807901]; TPT1 (BioGRID) [PMID 35271311]; TRAP1 (BioGRID) [PMID 34079125]; TRIM24 (BioGRID) [PMID 35803934]; TRIM25 (IntAct) [PMID 22810585]; TRIM28 (BioGRID) [PMID 29955894]; TRIM31 (BioGRID) [PMID 34650049]; TRIM67 (BioGRID) [PMID 36215168]; TRIP4 (BioGRID) [PMID 27684187]; TRMT10C (BioGRID) [PMID 32877691]; TRUB2 (BioGRID) [PMID 32877691]; TSFM (BioGRID) [PMID 32877691]; TUFM (BioGRID) [PMID 32877691]; UFL1 (BioGRID) [PMID 32807901]; URI1 (HPRD) [PMID 16055720]; USP7 (BioGRID) [PMID 36243803]; VCAM1 (IntAct) [PMID 22623428]; WBP2 (HPRD) [PMID 16055720]; WDR46 (BioGRID) [PMID 28514442, 33961781]; WWOX (BioGRID) [PMID 24550385]; WWP2 (BioGRID) [PMID 31048545]; YBX1 (IntAct/HPRD) [PMID 16055720, 23986595, 25497084]; YBX2 (BioGRID) [PMID 33961781].
DHX30 interacts with YTHDF1 (BioGRID) [PMID 34133714]; ZBTB18 (IntAct) [PMID 35800763]; ZBTB2 (BioGRID) [PMID 33301849]; ZBTB47 (BioGRID) [PMID 33961781]; ZC3H10 (BioGRID) [PMID 33961781]; ZC3H18 (BioGRID) [PMID 29298432]; ZC3H3 (BioGRID) [PMID 33961781]; ZC3HAV1 (IntAct/BioGRID) [PMID 28514442]; ZFC3H1 (IntAct/BioGRID) [PMID 28514442]; ZNF2 (IntAct/BioGRID) [PMID 28514442]; ZNF324B (IntAct/BioGRID) [PMID 28514442]; ZNF346 (BioGRID) [PMID 33961781]; ZNF467 (BioGRID) [PMID 33961781]; ZNF48 (BioGRID) [PMID 33961781]; ZNF524 (BioGRID) [PMID 33961781]; ZNF574 (BioGRID) [PMID 33961781]; ZNF668 (BioGRID) [PMID 33961781]; ZNF71 (IntAct/BioGRID) [PMID 28514442]; ZNF746 (BioGRID) [PMID 25315684]; ZRANB1 (BioGRID) [PMID 35944360].
DHX30 is in a complex with CALR (CORUM) [PMID 16522924]; DDX28 (CORUM) [PMID 25683715]; FASTKD2 (CORUM) [PMID 25683715]; FASTKD5 (CORUM) [PMID 25683715]; GRSF1 (CORUM) [PMID 25683715]; H2AX (CORUM) [PMID 16522924]; H2BC26 (CORUM) [PMID 16522924]; HSPA5 (CORUM) [PMID 16522924]; NPM1 (CORUM) [PMID 16522924]; PARP1 (CORUM) [PMID 16522924].